Phenotype: chemical compound accumulation: increased (icosanoic acid)
Species: Saccharomyces cerevisiae S288C
Database: Saccharomyces Genome Database phenotype annotations
Parent terms: is a chemical compound accumulation: increased

Genes whose perturbation gives this phenotype (1):
- YPR147C (bifunctional triacylglycerol lipase/ester hydrolase): null, classical genetics PMID:29491250
